# hsa-miR-551b-5p

Organism: Homo sapiens
Source: DIANA-TarBase v9

Targets supported by HITS-CLIP (4):
METTL9, NR3C1, SLC30A1, ZZEF1

Targets supported by PAR-CLIP (61):
SLC15A4 EFCAB14 BNIP3L ZCCHC14 NCAPH KLHL9 ZNF652 KLC4 SEPTIN11 CDK6 MCCC2 PAPOLG ZXDA SERTAD3 ESRRA RNF214 SMARCA5 SLC5A3 ZNF318 LOC128125822 CPEB3 DCTN4 NLRX1 PPIG RREB1
ARID1A RICTOR GAB1 ANKLE2 AAK1 BTG2 SEPHS1 ZNF133 SPTY2D1 HBS1L IRF2BP2 NREP NUP153 FRS2 MEX3C PCMTD1 SNX3 PRKAR1A ENSG00000263020 FBXW7 KPNA6 C5orf24 MBNL1 KANSL1L TNKS
NSD3 VHL HSP90B1 SLC2A3 RASSF4 TET2 ZFAND5 NUCKS1 MYCBP2 EIF1AD TARS2
